SUGP1 (Homo sapiens): relations recorded in curated interaction databases

SUGP1 interacts with ACAA1 (BioGRID) [PMID 22939629]; ACBD7 (IntAct/BioGRID) [PMID 28514442, 33961781]; ACTC1 (BioGRID) [PMID 30890647]; AGRN (BioGRID) [PMID 29872149]; AHCY (IntAct) [PMID 28877994]; AR (BioGRID) [PMID 33640491]; ASF1A (BioGRID) [PMID 34079125]; ATG16L1 (BioGRID) [PMID 30196744]; ATP6V1E1 (BioGRID) [PMID 22939629]; BCAR1 (BioGRID) [PMID 33001583]; BCOR (BioGRID) [PMID 33722704]; BMI1 (BioGRID) [PMID 24457600]; C9orf78 (BioGRID) [PMID 35241646]; CALML3 (BioGRID) [PMID 33961781]; CBX3 (BioGRID) [PMID 34079125]; CDK17 (IntAct/BioGRID) [PMID 26186194, 28514442]; CDV3 (BioGRID) [PMID 22939629]; CELF1 (BioGRID) [PMID 29395067]; CERS6 (BioGRID) [PMID 33961781]; COMMD4 (BioGRID) [PMID 35271311]; COMTD1 (IntAct/BioGRID) [PMID 26186194, 28514442, 33961781]; CTPS1 (BioGRID) [PMID 35271311]; CTPS2 (IntAct/BioGRID) [PMID 28514442, 33961781]; CTR9 (IntAct/BioGRID) [PMID 28514442]; CTTN (IntAct) [PMID 28877994].
SUGP1 interacts with CUEDC2 (BioGRID) [PMID 35831314]; CYCS (BioGRID) [PMID 33961781]; DDA1 (BioGRID) [PMID 37689310]; DDX23 (BioGRID) [PMID 34079125]; DHX15 (IntAct/BioGRID) [PMID 22365833, 26344197]; DHX8 (BioGRID) [PMID 34079125]; DUSP23 (IntAct/BioGRID) [PMID 28514442, 33961781]; E2F1 (IntAct) [PMID 34591642]; EIF4A3 (BioGRID) [PMID 29395067]; ELAVL1 (BioGRID) [PMID 29395067]; ESR2 (BioGRID) [PMID 29509190]; EZH1 (BioGRID) [PMID 33961781]; FAM177A1 (IntAct/BioGRID) [PMID 26186194, 28514442]; GAGE5 (BioGRID) [PMID 33961781]; GATAD2A (BioGRID) [PMID 33961781]; H2BC10 (BioGRID) [PMID 34079125]; H2BC4 (BioGRID) [PMID 34079125]; H2BC6 (BioGRID) [PMID 34079125]; H2BC7 (BioGRID) [PMID 34079125]; H2BC8 (BioGRID) [PMID 34079125]; HDAC2 (BioGRID) [PMID 30737378]; IDH3G (BioGRID) [PMID 22939629]; KBTBD4 (BioGRID) [PMID 33417871]; LACC1 (IntAct) [PMID 27478939]; LDHD (IntAct/BioGRID) [PMID 26496610].
SUGP1 interacts with LMNA (IntAct/BioGRID) [PMID 22412018, 29568061, 34079125]; MAGEA9 (BioGRID) [PMID 33961781]; MAGEA9B (BioGRID) [PMID 33961781]; MIR1-1 (BioGRID) [PMID 28431233]; MIRLET7G (BioGRID) [PMID 28431233]; MPLKIP (BioGRID) [PMID 22939629]; MRPL53 (BioGRID) [PMID 22939629]; MYC (BioGRID) [PMID 30415952, 36424410]; MYCN (BioGRID) [PMID 35013218]; MYH8 (BioGRID) [PMID 33961781]; NAA40 (BioGRID) [PMID 33916271]; NABP2 (BioGRID) [PMID 22939629]; NANOG (BioGRID) [PMID 26687479]; NAPA (IntAct) [PMID 28877994]; NAPG (IntAct) [PMID 28877994]; NDUFA2 (BioGRID) [PMID 22939629]; NDUFA7 (BioGRID) [PMID 22939629]; NR3C1 (BioGRID) [PMID 31182584]; NUP50 (BioGRID) [PMID 34079125]; NXF1 (BioGRID) [PMID 29395067]; PHF5A (BioGRID) [PMID 33961781]; PHGDH (IntAct) [PMID 28877994]; PHLPP1 (BioGRID) [PMID 33397691]; PLEKHA7 (IntAct) [PMID 28877994]; PLK2 (IntAct/BioGRID) [PMID 26186194, 28514442, 33961781].
SUGP1 interacts with PML (BioGRID) [PMID 34795231]; POU5F1 (BioGRID) [PMID 26687479]; PPIB (BioGRID) [PMID 22939629]; PPIF (BioGRID) [PMID 22939629]; PQBP1 (BioGRID) [PMID 22939629]; PUF60 (BioGRID) [PMID 34133714]; PYGB (BioGRID) [PMID 33961781]; RAB5C (IntAct/BioGRID) [PMID 26496610]; RAD18 (BioGRID) [PMID 31076518]; RANBP2 (BioGRID) [PMID 35271311]; RBM10 (IntAct/BioGRID) [PMID 22365833]; RBM17 (IntAct/BioGRID) [PMID 22365833, 35271311]; RBM39 (BioGRID) [PMID 35271311]; RBMS1 (BioGRID) [PMID 22939629]; RIDA (BioGRID) [PMID 22939629]; RIGI (BioGRID) [PMID 32513696]; RINL (BioGRID) [PMID 33961781]; RNF111 (IntAct/BioGRID) [PMID 28514442]; RPN1 (IntAct) [PMID 28877994]; RPRD1B (IntAct) [PMID 28877994]; RPS19 (BioGRID) [PMID 22939629]; RPSA (IntAct) [PMID 28877994]; RRBP1 (IntAct) [PMID 28877994]; RSPRY1 (IntAct) [PMID 28877994]; S100A2 (BioGRID) [PMID 33961781].
SUGP1 interacts with SAFB (IntAct) [PMID 28877994]; SCAMP3 (BioGRID) [PMID 22939629]; SCO2 (BioGRID) [PMID 22939629]; SCP2 (BioGRID) [PMID 22939629]; SDC4 (IntAct) [PMID 28877994]; SEC13 (IntAct) [PMID 28877994]; SEC23A (IntAct) [PMID 28877994]; SEC23B (IntAct) [PMID 28877994]; SEC24C (IntAct) [PMID 28877994]; SEH1L (IntAct) [PMID 28877994]; SEMA7A (IntAct) [PMID 28877994]; SEPHS1 (IntAct) [PMID 28877994]; SEPTIN2 (IntAct) [PMID 28877994]; SEPTIN7 (IntAct) [PMID 28877994]; SERPINH1 (IntAct/BioGRID) [PMID 22939629, 28877994]; SET (IntAct) [PMID 28877994]; SETD1A (IntAct) [PMID 28877994]; SF1 (IntAct) [PMID 26420826, 28877994]; SF3A1 (BioGRID) [PMID 35271311]; SF3A2 (IntAct/BioGRID) [PMID 17332742]; SF3B1 (BioGRID) [PMID 35271311]; SF3B2 (BioGRID) [PMID 35271311]; SF3B3 (BioGRID) [PMID 35271311]; SF3B6 (BioGRID) [PMID 35271311]; SFPQ (IntAct) [PMID 28877994].
SUGP1 interacts with SGF29 (IntAct) [PMID 28877994]; SGTA (IntAct) [PMID 28877994]; SH3GL1 (IntAct) [PMID 28877994]; SH3KBP1 (IntAct) [PMID 28877994]; SHKBP1 (IntAct) [PMID 28877994]; SIPA1L3 (IntAct) [PMID 28877994]; SLBP (IntAct) [PMID 28877994]; SLC2A7 (BioGRID) [PMID 33961781]; SLIRP (BioGRID) [PMID 22939629]; SLX4 (BioGRID) [PMID 37071664]; SMN1 (IntAct) [PMID 28877994]; SMN2 (IntAct) [PMID 28877994]; SMTN (IntAct) [PMID 28877994]; SNRNP40 (BioGRID) [PMID 37689310]; SNRNP70 (IntAct) [PMID 28877994]; SNRPA (BioGRID) [PMID 34133714, 35271311]; SNRPA1 (BioGRID) [PMID 33961781]; SNRPB (BioGRID) [PMID 35271311]; SNRPB2 (IntAct/BioGRID) [PMID 22365833, 33961781]; SNRPC (BioGRID) [PMID 35271311]; SNRPD2 (BioGRID) [PMID 35271311]; SNRPF (BioGRID) [PMID 35271311]; SNW1 (IntAct) [PMID 28877994]; SNX3 (BioGRID) [PMID 22939629]; SNX9 (IntAct) [PMID 28877994].
SUGP1 interacts with SORBS1 (IntAct) [PMID 28877994]; SORBS2 (IntAct) [PMID 28877994]; SP7 (IntAct/BioGRID) [PMID 35140242]; SPINT1 (IntAct) [PMID 28877994]; SPR (BioGRID) [PMID 22939629]; SPTAN1 (IntAct) [PMID 28877994]; SPTBN1 (IntAct) [PMID 28877994]; SQSTM1 (IntAct) [PMID 28877994]; SRC (IntAct) [PMID 28877994]; SRPRB (BioGRID) [PMID 22939629]; SRRM2 (IntAct) [PMID 28877994]; SRRT (IntAct) [PMID 28877994]; SSR1 (IntAct) [PMID 28877994]; STOM (BioGRID) [PMID 22939629]; STOML2 (IntAct) [PMID 28877994]; STON2 (IntAct) [PMID 28877994]; STX7 (BioGRID) [PMID 22939629]; TAF9 (IntAct) [PMID 20195357]; TAGLN (BioGRID) [PMID 22939629]; TBL2 (BioGRID) [PMID 22939629]; TERF2IP (BioGRID) [PMID 34079125]; TFIP11 (BioGRID) [PMID 34133714]; THY1 (BioGRID) [PMID 22939629]; TIMM44 (BioGRID) [PMID 22939629]; TIPARP (BioGRID) [PMID 35439318].
SUGP1 interacts with TJP1 (BioGRID) [PMID 22939629]; U2AF2 (IntAct/BioGRID) [PMID 21988832, 22365833]; U2SURP (BioGRID) [PMID 35271311]; UBE2I (BioGRID) [PMID 22939629]; UBE2L3 (BioGRID) [PMID 22939629]; UBL4A (BioGRID) [PMID 22939629]; VDAC1 (BioGRID) [PMID 22939629]; VDAC2 (BioGRID) [PMID 22939629]; VDAC3 (BioGRID) [PMID 22939629]; XPO1 (BioGRID) [PMID 26673895]; XRCC6 (BioGRID) [PMID 30585729]; YEATS4 (IntAct/BioGRID) [PMID 26186194, 28514442]; ZC3H11A (BioGRID) [PMID 22939629]; ZRANB1 (BioGRID) [PMID 35944360]; ZWINT (IntAct/BioGRID) [PMID 26496610].